GO term: 2'-deoxyadenosine deaminase activity
Species: Danio rerio
Database: Gene Ontology annotations
Description: Catalysis of the reaction: 2'-deoxyadenosine + H+ + H2O = 2'-deoxyinosine + NH4+.
Identifier: GO:0046936
Synonyms: deoxyadenosine deaminase reaction
Parent terms: is a hydrolase activity, acting on carbon-nitrogen (but not peptide) bonds, in cyclic amidines; is a deaminase activity
Aspect: molecular function
Evidence codes: IEA electronic annotation; ISS sequence or structural similarity

Genes annotated directly (1):
- ada (adenosine deaminase): enables, ISS; IEA
